Organism: Homo sapiens
Source: miEAA, miRTarBase mature

microRNAs (44):
- hsa-miR-6829-3p
- hsa-miR-4465
- hsa-miR-764
- hsa-miR-8057
- hsa-miR-572
- hsa-miR-544b
- hsa-miR-1200
- hsa-miR-6778-3p
- hsa-miR-4716-5p
- hsa-miR-8052
- hsa-miR-6513-3p
- hsa-miR-5571-5p
- hsa-miR-125a-3p
- hsa-miR-155-5p
- hsa-miR-7154-5p
- hsa-miR-6789-3p
- hsa-miR-6802-5p
- hsa-miR-4324
- hsa-miR-4284
- hsa-miR-4438
- hsa-miR-6890-3p
- hsa-miR-2116-3p
- hsa-miR-6791-3p
- hsa-miR-1304-3p
- hsa-miR-1306-5p
- hsa-miR-6800-5p
- hsa-miR-6509-5p
- hsa-miR-1281
- hsa-miR-365a-5p
- hsa-miR-3934-5p
- hsa-miR-1297
- hsa-miR-5001-3p
- hsa-miR-365b-5p
- hsa-miR-3199
- hsa-miR-24-3p
- hsa-miR-6869-5p
- hsa-miR-4772-3p
- hsa-miR-26b-5p
- hsa-miR-26a-5p
- hsa-miR-6836-3p
- hsa-miR-8060
- hsa-miR-660-3p
- hsa-miR-4485-5p
- hsa-miR-7151-3p

microRNA set: ZKSCAN1
